Navajo neurohepatopathy ORPHA:255229
Homo sapiens, Enrichr library Orphanet Augmented 2021

Set type: genes associated with a disease
Resource: http://www.orphadata.org/

Genes (101):
- DCTN3 (dynactin subunit 3)
- ANKRD13C-DT (ANKRD13C divergent transcript)
- COPS6 (COP9 signalosome subunit 6)
- CCDC159 (coiled-coil domain containing 159)
- COPS7A (COP9 signalosome subunit 7A)
- SCNM1 (sodium channel modifier 1)
- TECR (trans-2,3-enoyl-CoA reductase)
- ARL2 (ARF like GTPase 2)
- GMPPA (GDP-mannose pyrophosphorylase A)
- TMEM179B (transmembrane protein 179B)
- ZMAT5 (zinc finger matrin-type 5)
- OST4 (oligosaccharyltransferase complex subunit 4, non-catalytic)
- U2AF1L4 (U2 small nuclear RNA auxiliary factor 1 like 4)
- NSMCE1 (NSE1 component of SMC5/6 complex)
- GBA1 (glucosylceramidase beta 1)
- SLC25A35 (solute carrier family 25 member 35)
- CHMP4A (charged multivesicular body protein 4A)
- MRPS11 (mitochondrial ribosomal protein S11)
- MTX1 (metaxin 1)
- EIF2B4 (eukaryotic translation initiation factor 2B subunit delta)
- OTUB1 (OTU deubiquitinase, ubiquitin aldehyde binding 1)
- HEXA (hexosaminidase subunit alpha)
- OR7E38P (olfactory receptor family 7 subfamily E member 38 pseudogene)
- ZNHIT1 (zinc finger HIT-type containing 1)
- RNASEK (ribonuclease K)
- DPAGT1 (dolichyl-phosphate N-acetylglucosaminephosphotransferase 1)
- SCAMP3 (secretory carrier membrane protein 3)
- TXN2 (thioredoxin 2)
- SUMF2 (sulfatase modifying factor 2)
- PPIE (peptidylprolyl isomerase E)
- LAMTOR1 (late endosomal/lysosomal adaptor, MAPK and MTOR activator 1)
- BACC1 (BPTF associated chromatin complex component 1)
- SH3BGRL3 (SH3 domain binding glutamate rich protein like 3)
- AKIP1 (A-kinase interacting protein 1)
- IDH3G (isocitrate dehydrogenase (NAD(+)) 3 non-catalytic subunit gamma)
- RPUSD3 (RNA pseudouridine synthase D3)
- ELOF1 (elongation factor 1)
- ITGB1BP1 (integrin subunit beta 1 binding protein 1)
- PCGF1 (polycomb group ring finger 1)
- MICOS13 (mitochondrial contact site and cristae organizing system subunit 13)
- AAAS (aladin WD repeat nucleoporin)
- NEDD8 (NEDD8 ubiquitin like modifier)
- UBL7 (ubiquitin like 7)
- DPM2 (dolichyl-phosphate mannosyltransferase subunit 2, regulatory)
- GNPTG (N-acetylglucosamine-1-phosphate transferase subunit gamma)
- CZIB (CXXC motif containing zinc binding protein)
- HSCB (HscB mitochondrial iron-sulfur cluster cochaperone)
- CA5BP1 (carbonic anhydrase 5B pseudogene 1)
- SSR2 (signal sequence receptor subunit 2)
- FIBP (FGF1 intracellular binding protein)
- TCTA (T cell leukemia translocation altered)
- KXD1 (KxDL motif containing 1)
- SDR39U1 (short chain dehydrogenase/reductase family 39U member 1)
- COMMD9 (COMM domain containing 9)
- LAMTOR2 (late endosomal/lysosomal adaptor, MAPK and MTOR activator 2)
- OXA1L (OXA1L mitochondrial inner membrane insertase)
- UFC1 (ubiquitin-fold modifier conjugating enzyme 1)
- ATRAID (all-trans retinoic acid induced differentiation factor)
- KRTCAP2 (keratinocyte associated protein 2)
- SNAPIN (SNAP associated protein)
- PRR13 (proline rich 13)
- ABHD14A (abhydrolase domain containing 14A)
- TRAPPC1 (trafficking protein particle complex subunit 1)
- TPP1 (tripeptidyl peptidase 1)
- CHCHD5 (coiled-coil-helix-coiled-coil-helix domain containing 5)
- TRAPPC3 (trafficking protein particle complex subunit 3)
- SNX17 (sorting nexin 17)
- CERS5 (ceramide synthase 5)
- CIDECP1 (CIDEC pseudogene 1)
- AUP1 (AUP1 lipid droplet regulating VLDL assembly factor)
- LAMTOR5 (late endosomal/lysosomal adaptor, MAPK and MTOR activator 5)
- LSM10 (LSM10, U7 small nuclear RNA associated)
- DGUOK (deoxyguanosine kinase)
- TTC9C (tetratricopeptide repeat domain 9C)
- BABAM2 (BRISC and BRCA1 A complex member 2)
- WDR83OS (WD repeat domain 83 opposite strand)
- YIF1B (Yip1 interacting factor homolog B, membrane trafficking protein)
- USE1 (unconventional SNARE in the ER 1)
- NOL12 (nucleolar protein 12)
- SLC25A19 (solute carrier family 25 member 19)
- SPG21 (SPG21 abhydrolase domain containing, maspardin)
- POP5 (POP5 ribonuclease P/MRP subunit)
- MPV17 (mitochondrial inner membrane protein MPV17)
- VPS28 (VPS28 subunit of ESCRT-I)
- NDUFAF3 (NADH:ubiquinone oxidoreductase complex assembly factor 3)
- CINP (cyclin dependent kinase 2 interacting protein)
- SPCS1 (signal peptidase complex subunit 1)
- SMIM29 (small integral membrane protein 29)
- G6PC3 (glucose-6-phosphatase catalytic subunit 3)
- BUD23 (BUD23 rRNA methyltransferase and ribosome maturation factor)
- SNUPN (snurportin 1)
- ATP6V1F (ATPase H+ transporting V1 subunit F)
- ATOX1 (antioxidant 1 copper chaperone)
- EMC4 (ER membrane protein complex subunit 4)
- VKORC1 (vitamin K epoxide reductase complex subunit 1)
- STX8 (syntaxin 8)
- ATP5MC2 (ATP synthase membrane subunit c locus 2)
- NDUFB2 (NADH:ubiquinone oxidoreductase subunit B2)
- TMEM138 (transmembrane protein 138)
- MRPS21 (mitochondrial ribosomal protein S21)
- ALG3 (ALG3 alpha-1,3- mannosyltransferase)
